Curated Gene Ontology annotations of one organism
Evidence codes: IDA direct assay; IMP mutant phenotype; ISS sequence or structural similarity

receptor serine/threonine kinase binding (molecular function, GO:0033612)
- TDIF (CLAVATA3/ESR (CLE)-related protein TDIF): enables, ISS

trans-cinnamate 4-monooxygenase activity (molecular function, GO:0016710)
- CYP73A12 (Trans-cinnamate 4-monooxygenase): enables, ISS

cell-cell signaling involved in cell fate commitment (biological process, GO:0045168)
- TDIF: involved in, ISS

phloem or xylem histogenesis (biological process, GO:0010087)
- TDIF: involved in, ISS

procambium histogenesis (biological process, GO:0010067)
- TDIF: involved in, ISS

regulation of secondary cell wall biogenesis (biological process, GO:2000652)
- TED7 (Protein TRACHEARY ELEMENT DIFFERENTIATION-RELATED 7A): involved in, IMP PMID:19383897
- TED6 (Protein TRACHEARY ELEMENT DIFFERENTIATION-RELATED 6): involved in, IMP PMID:19383897

tracheary element differentiation (biological process, GO:1905177)
- TED7: involved in, IMP PMID:19383897
- TED6: involved in, IMP PMID:19383897

xylem development (biological process, GO:0010089)
- TDIF: involved in, ISS

apoplast (cellular component, GO:0048046)
- TDIF: located in, ISS

plant-type cell wall (cellular component, GO:0009505)
- TED7: located in, IDA PMID:19383897
- TED6: located in, IDA PMID:19383897

plasma membrane (cellular component, GO:0005886)
- TED7: located in, IDA PMID:19383897
- P85414 (Monocopper oxidase-like protein 1): located in, ISS
- TED6: located in, IDA PMID:19383897

secondary cell wall cellulose synthase complex (cellular component, GO:0044568)
- TED6: part of, ISS

Organism: Zinnia elegans
